Gene set: detection of pheromone (GO:0043695)
Species: Drosophila melanogaster
Database: FlyEnrichr library GO Biological Process 2018
Set type: genes annotated to a Gene Ontology biological process

Genes (14):
CheA29a, CheB38a, CheB38b, CheB38c, CheB42a, CheB42b, CheB42c, CheB53a, CheB53b, CheB74a, CheB93a, CheB93b, CheB98a, Or67d
